Parg
Mus musculus, miEAA, miRTarBase mature

microRNAs (7):
- mmu-miR-19b-3p
- mmu-miR-301b-3p
- mmu-miR-466f-3p
- mmu-miR-466q
- mmu-miR-467f
- mmu-miR-669c-3p
- mmu-miR-7b-5p
